# VEGFC

Organism: Homo sapiens
Source: Harmonizome dataset Pathway Commons Protein-Protein Interactions
Set type: interacting protein
Association: protein-protein associations from low-throughput or high-throughput protein-protein interaction data
Measurement: association by data aggregation

vascular endothelial growth factor C. The protein encoded by this gene is a member of the platelet-derived growth factor/vascular endothelial growth factor (PDGF/VEGF) family. The encoded protein promotes angiogenesis and endothelial cell growth, and can also affect the permeability of blood vessels. The proprotein is further cleaved into a fully processed form that can bind and activate VEGFR-2 and VEGFR-3 receptors. [provided by RefSeq, Apr 2014] (NCBI Entrez Gene Database, 7424)

Genes (9):
FLT4 GRB2 HNF4A KDR MAP2K4 PIK3CA PIK3R1 SHC1 SOS1

Link: http://www.ncbi.nlm.nih.gov/gene/7424
